# respiratory gaseous exchange by respiratory system

Organism: Candida tropicalis MYA-3404
Source: Gene Ontology annotations
Aspect: biological process
Evidence codes: IEA electronic annotation

The process of gaseous exchange between an organism and its environment. In plants, microorganisms, and many small animals, air or water makes direct contact with the organism's cells or tissue fluids, and the processes of diffusion supply the organism with dioxygen (O2) and remove carbon dioxide (CO2). In larger animals the efficiency of gaseous exchange is improved by specialized respiratory organs, such as lungs and gills, which are ventilated by breathing mechanisms.

Genes annotated directly (2):
- AOX1 (Aox1p): acts upstream of or within, IEA
- AOX2 (Aox2p): acts upstream of or within, IEA

Identifier: GO:0007585
Parent terms: is a multicellular organismal process
